Gene list: positive regulation of cellular process (GO:0048522)
Species: Caenorhabditis elegans
Database: WormEnrichr library GO Biological Process AutoRIF Predicted zscore
Set type: genes predicted for the term from their co-expression with genes already linked to it

Genes (200):
let-711, unc-40, efn-4, sma-1, dpy-21, cnt-2, unc-73, hif-1, pqn-87, mnk-1, cdh-1, wnk-1, cbp-1, zag-1, pqn-65, gpb-1, sup-37, F07C6.4, F28C1.3, tmem-131, vps-50, tbc-13, Y75B8A.19, mtm-3, daf-2,
snx-13, fnip-2, gck-4, dpy-27, unc-16, reps-1, par-1, rig-4, gei-8, crb-1, ptp-3, unc-70, daf-19, rga-9, daf-1, cdc-14, set-19, cnk-1, dhhc-8, ced-1, cdh-3, lin-36, gei-17, nsy-1, smp-1,
kpc-1, rpm-1, let-526, dnbp-1, dlg-1, syd-2, B0353.1, afd-1, tol-1, miz-1, wdfy-3, daf-8, lgl-1, ten-1, M01B12.4, C24A8.6, rbc-1, T04C9.1, spc-1, ebax-1, sea-2, trpp-9, bris-1, pcf-11, tub-2,
Y50D7A.8, dgn-1, Y64G10A.7, frm-7, lit-1, Y79H2A.3, mep-1, src-1, F46H5.4, aat-3, spat-3, K10C3.4, sax-3, K09F5.6, sdc-3, plx-2, rpi-2, rbc-2, T28B11.1, pqn-80, lrp-2, phkb-1, dpy-22, sax-7, mel-11,
lin-17, dip-2, mdt-15, vav-1, lst-6, Y43F8C.3, cip-2A, myrf-2, hecd-1, pqn-41, ldb-1, jac-1, madd-2, sam-10, nurf-1, dys-1, Y39G10AR.11, sma-9, zfh-2, vab-1, unc-53, lron-11, hmr-1, syg-1, baz-2,
mig-38, pde-2, R04E5.8, W06H8.6, skn-1, toe-4, pac-1, pkn-1, plx-1, pqn-15, Y75B8A.6, unc-84, pqn-20, ddr-2, zfp-1, mtm-5, apa-2, hmp-2, F39C12.1, ret-1, piki-1, ddr-1, chd-3, ncam-1, unc-26,
bet-1, pis-1, M02E1.1, hpo-11, C06B8.7, ssl-1, scd-1, etr-1, B0198.3, hmp-1, lrk-1, gex-2, sur-2, ztf-6, nhl-2, magi-1, cam-1, cpt-1, tsct-2, attf-3, cls-3, mml-1, din-1, hda-4, sor-1,
spk-1, lat-1, zoo-1, F26F12.3, csk-1, atf-7, W03G11.4, coh-1, unc-44, fmil-1, lin-59, nlr-1, unc-34, fzr-1, mrck-1, set-16, rho-1, egl-27, snrp-200, Y54G2A.26, lin-13, cdh-4, let-765, unc-33, chd-7
